Transcription factor: ZNF331 (zinc finger protein 331)
Species: Homo sapiens
Database: ChEA3 tissue library, urinary
Content: genes co-expressed with the factor in samples of this tissue

Co-expressed genes (300):
NR4A2 CD37 WAS TPSAB1 CD4 SCML4 GLCCI1 CRTAM CCL4L2 TPSB2 RPS23P8 TAGAP MS4A7 CCL4 CD8B SIT1 TRAC BCL11B GZMA SIRPG XCL2 HCST CD8A RP11-40C6.2 AC092933.3
AC008759.1 IFNG FCRL6 TIGIT GZMM MTND6P4 CTSW RP5-1174J21.1 GZMK EOMES CTA-276O3.4 TRBC2 MTND4P24 KLF2 CD3D ADCYAP1 RP11-12M9.3 CD247 RP11-425L10.1 TRGC2 CXCR4 TRBC1 RGS1 GMFG RP11-277P12.6
CD79A RP11-345J4.6 MTND6P3 KLRF1 IGHG3 ARHGAP30 RGS2 LTB IGLC1 CXCR3 MS4A2 PTPRCAP RP11-563H6.1 KLRK1 RPL7P9 SH2D1A CCL8 RP11-253E3.1 IGHGP EIF1P3 IGHG4 ITK SLAMF6 HLA-DPB1 CD2
CTD-2184D3.1 TBX21 CD3G XCL1 NKG7 RUNX3 GPSM3 CLEC9A RP11-43D4.2 ACKR1 IGLC7 CSRNP1 RP11-328L11.1 FGFBP2 MTND4P13 RPL34P34 PIM2 RP11-174N3.4 RPL7P2 RP11-428I12.1 HVCN1 RP11-67P15.1 RP5-1052M9.1 AL645728.1 FYB1
HMGB1P22 AC008065.1 MTND4LP1 MTCO2P2 RGS13 RGCC RPS20P14 CD69 PLEK PPIAL4E RPL35AP4 LRRC25 CTB-159G17.3 CLEC4A CD52 ADA2 MS4A4A GPR18 GIMAP5 DUSP2 SIGLEC7 CH17-8C20.5 CTC-398G3.1 RP5-1099D15.1 RPL18AP3
CPNE5 CXCL13 RP11-234N17.1 HLA-DOA CLEC2D GGTA1P RP11-36C20.1 RPL32P14 ARHGAP9 PDCD1 SNX20 CCDC74BP1 RPS3AP6 RP11-655G22.2 RP11-230C9.1 ROBO2P1 COX7CP1 HLA-DRB3 CD3E BTF3P14 CTD-2320J21.1 GPR183 CYCSP45 BTN3A1 AC019084.7
CARINH SOCS3 DERL3 AC073657.1 TRBV3-1 CLEC10A RPL41P2 HLA-DRB1 FCGR1BP RP11-24C14.1 OSM AC092066.6 IRF8 HCLS1 MTCO1P3 TIMM8BP2 NFATC2 AC012671.2 BCL2A1 TENT4B CMTM7 ACAP1 FGR CALHM6 EVI2A
BTF3P11 IL2RB SLC15A3 JUNB CTD-2528L19.3 HLA-DRA RPL23AP59 NCR3 RP11-302F12.1 RP11-692N5.2 RP11-283C24.2 C1QA MYO1G RP11-478C6.4 ARL2BPP6 RTN3P1 AC007347.1 AC005786.3 RP11-771F20.1 RCSD1 PYHIN1 IGLC6 CCDC152 FSCN3 RP11-761N21.2
GBP4 MTND1P23 RP11-404E12.1 CTC-505O3.1 IGHV7-34-1 TNFRSF1B BTG1 IPCEF1 EVI2B CTLA4 PRKCB CD300A FNBP1 BBIP1 NCF4 MEI1 BTN3A2 EPC1 MTCO1P24 JAK3 TYROBP LCK ZFP36 CXCR6 ALOX5AP
ATP5F1EP2 SNRPFP1 PRF1 IL16 BTG2 AC025750.5 DCD HLA-DRB4 DCANP1 IKZF3 GFI1 CTD-2555K7.1 IGFLR1 NCKAP1L APOBEC3H AC008914.1 NLRP3 RABL2A FASLG PNRC1 AC079767.3 CLECL1 CYTIP RIPOR2 APOBEC3D
PIM1 CIMIP2A TATDN2P1 AP001052.1 PHACTR1 VSIG4 IFITM2 C1QC CD48 HLA-DPA2 BTK PAG1 FPR3 CELF2 RNASE1 AKNA RNF125 IRF1 PARVG ANKRD36P1 PTPN7 IGSF6 OR5BJ1P NFKBID RPL10P3
MYLIP IGHV1-68 SPI1 ICOS GIMAP7 BTBD7P1 C1QB RASSF5 IGLC2 FCER1G MS4A6A RPL13AP6 CD83 TLR7 C5AR1 CWF19L2 LAX1 NCF1C AC009245.3 FAM30B SOCS1 RP4-717I23.2 GRAP2 NR4A3 HLA-DPA1
